Organism: Macaca mulatta
Source: Gene Ontology annotations
Aspect: molecular function
Evidence codes: IEA electronic annotation; ISS sequence or structural similarity

Genes annotated directly (1):
- AKR1C1 (aldo-keto reductase family 1, member C1 (dihydrodiol dehydrogenase 1; 20-alpha (3-alpha)-hydroxysteroid dehydrogenase)): enables, ISS

Genes annotated directly: enables, IEA (5):
- AIFM2 (AIF family member 2)
- CBR1 (carbonyl reductase 1)
- CBR3 (carbonyl reductase 3)
- DCXR (dicarbonyl and L-xylulose reductase)
- LOC711440 (aldo-keto reductase family 1 member C3)

Further genes annotated to more specific terms (36):
A0A5F7Z7D4 A0A5F7ZMJ4 A0A5F7ZY77 A0A5F8A9R9 A0A5F8A9X5 A0A5F8AG34 A0A5K1VQ37 ADH4 CBR4 CRYZ ERICH3 H9H4D5 LOC721639 ND1 ND2 ND3 ND4 ND4L ND5 ND6 NDUFA10 NDUFB7 NDUFS1 NDUFS2 NDUFS3
NDUFS4 NDUFS7 NDUFS8 NDUFV1 NDUFV2 NQO1 NQO2 RTN4IP1 TP53I3 VAT1 VAT1L

GO term: oxidoreductase activity, acting on NAD(P)H, quinone or similar compound as acceptor
Catalysis of an oxidation-reduction (redox) reaction in which NADH or NADPH acts as a hydrogen or electron donor and reduces a quinone or a similar acceptor molecule.
Identifier: GO:0016655
Parent terms: is a oxidoreductase activity, acting on NAD(P)H
Child terms with annotated genes: NAD(P)H dehydrogenase (quinone) activity (5); quinone reductase (NADPH) activity (6); NADH dehydrogenase (ubiquinone) activity (26)
